Gene set: PMC7136968-EMMM-12-e11466-s004.xlsx-GeneSets-CAF Up - Breast CAF Vs Mammary Fb - GSE20086
Species: Homo sapiens
Database: Enrichr library Rummagene signatures
Study: PMC7136968, GSE20086
Set type: gene sets mined from supplementary tables of open-access papers
Resource: https://rummagene.com/

Labelled up (372):
KIF26B, NET1, SLC1A3, CD200, SIPA1L1, GSAP, B3GALNT1, GATA3, TNFSF4, DKK3, COL7A1, COXFA4L2, SVIP, VSIG4, B3GALT2, TPST2, FRY, TGFB2, CCL8, ARL4C, GRK3, RGS4, FKBP1B, KCNMB1, FBXO16,
ST6GAL2, COL8A1, SERTAD4, GPR65, AMIGO2, KLF12, ULBP2, TNS1, KCNK6, INHBB, PLPP5, PDLIM3, ERG, COL8A2, GGCX, HLA-DRB5, ACTG2, CSPG4, MICA, CCDC85C, FCER1G, CCDC9B, RFLNA, TFEB, HOPX,
CHSY3, MAP3K7CL, RASGRP1, CYTIP, SYNGR2, RNASE1, THBS1, PMEPA1, FAM107B, CHCHD10, MFAP2, NT5DC2, PPP1R13L, KIAA1217, CRIP2, DSG2, LFNG, NRIP3, ANGPT1, HBEGF, UPP1, JCAD, TNFRSF10D, ENPP1, PCDH10,
SOX9, PLCB4, CYFIP2, RFLNB, SLC9A7, PDGFA, ST8SIA4, NOL3, STARD10, CD74, PTS, ACTA2, HLA-DRA, ZNF365, STK26, SHROOM2, SLC20A1, DNASE1L1, FOXS1, RUNX3, THEMIS2, FUCA1, TNFRSF10A, PLN, MECOM,
DOCK4, NTF3, PLP2, HSPB3, SUSD5, EHD3, SYNPO, GOPC, SHROOM1, FST, COL4A5, CCL26, TRIM7, MCFD2, SLC16A3, ANKRD1, NTM, ARHGDIB, GREB1, P3H2, TGFBR1, ALDOC, SPATS2, LSR, PHTF2,
EMB, SUGCT, LEPR, PTPN3, VCAM1, RRAD, CTSZ, TLE4, ANO1, OR51E2, ENC1, CADPS, IGDCC4, NRG1, MCAM, ST6GALNAC5, LIF, SYTL5, CORO2A, BMP1, COL11A1, MSI2, CCN4, IFFO2, LTBP1,
CDCP1, KCNT2, HEY2, HLA-DRB4, SCG5, TENM4, KIF13B, ITGA11, SYTL2, GPR155, PDK3, ENTPD1, CADM1, SMTN, PLS1, GPR34, HHAT, SSR3, CNTN1, THUMPD2, PCGF5, PARD6G, RERG, SYNM, PPP1R14A,
GJB2, ISG15, LYN, FUOM, GXYLT2, TIAM1, VSNL1, NES, IL27RA, CCND1, INHBA, ADAMTS12, TOR4A, PTPRF, COX17, COL10A1, ANKRD44, CELSR1, TAGLN, CCDC167, MPEG1, PDLIM1, NTNG2, CSRP1, ADGRF5,
DPYSL3, ULBP1, LAPTM5, PPFIBP1, RNASET2, EDIL3, NRN1, CAVIN4, EZR, DYNLT3, P4HA3, MLLT11, SORT1, XRCC4, MYLK, PARP8, PCED1B, NRXN3, LYZ, GAS6, EPHA3, CMKLR1, BICD1, RASGRF2, CORIN,
ELOA, FGF1, SRPX2, NHS, A1BG, COL4A1, DUSP10, LEF1, CD274, PHLDA2, HAPLN1, ENO2, LAMA5, FGD6, ADAMTS6, DMD, TBC1D1, TUBA4A, GUCY1B1, CEMIP2, NEFM, TNFSF15, PMAIP1, MYH11, PTPRE,
ANTXR1, SLC20A2, ITGA3, ACTN1, SPINT2, ITPRID2, TEX9, INTU, TFPI, SINHCAF, BACE2, GLIPR1, IMMP1L, GLRB, HPCAL1, CFH, TFAP2A, QPCT, MICB, COX20, PLPP4, ARHGEF28, GMFG, TSPAN7, HLA-DRB1,
COX7A1, RAMP1, IFITM10, NRP2, EXTL1, LUZP1, PADI2, IKBIP, XDH, PLOD2, TMEM106A, ARSJ, SPP1, ANK3, SULF1, IGFBP2, RAPGEF5, MGAM, TNFRSF10B, IL11, B3GNT2, RORA, PDGFC, TSPAN18, NOTCH3,
ITGB2, WLS, PIK3R3, CDK5R1, WT1, LRIG1, ENDOD1, S100A8, SLC24A3, SLC8A1, NKX3-2, HLA-DRB3, CYS1, C5AR1, GALNT3, SC5D, BGN, DYNC1I1, HSF2BP, SLC6A6, SLC9A1, DLX5, DNAJC3, ULBP3, TRIB2,
NEDD9, SCUBE2, PRR5L, NAA15, CHN1, PAG1, SIK1, TMEM51, TFAP2C, CENPV, TM4SF1, TACC1, LIN7A, PLAUR, KDELR3, MPP7, WNT5A, NEDD4L, TIAM2, PTPRR, APBA2, DYSF, COL4A2, ANKH, LRRC4C,
SEC11C, P3H4, SLC2A1, CX3CR1, EPHA2, GJA5, MMP1, SHTN1, PPM1H, JPH2, PTPRD, MLPH, PLEKHA2, INPP4B, PDLIM5, LPCAT2, TNFRSF10C, TGM2, LZTS1, TPM1, CGNL1, SMCO4
